Relations of Saccharomyces cerevisiae TAF4 in curated interaction databases, through Pathway Commons

TAF4 interacts with ADA2 (IntAct) [PMID 16429126, 16554755]; ADH1 (IntAct) [PMID 16429126]; CCR4 (BioGRID) [PMID 12052880, 29158339]; DSN1 (BioGRID) [PMID 21107429]; EAF1 (IntAct) [PMID 16429126]; ELP4 (BioGRID) [PMID 12052880]; HAP2 (IntAct) [PMID 21179020]; MED4 (IntAct) [PMID 16429126]; MED6 (IntAct) [PMID 16429126]; MSL1 (BioGRID) [PMID 12052880]; NAB2 (BioGRID) [PMID 19840948]; ORC1 (BioGRID) [PMID 20595233]; SAP30 (BioGRID) [PMID 12052880]; SGF29 (IntAct) [PMID 16429126, 16554755]; SPP2 (BioGRID) [PMID 12052880]; SSA2 (IntAct) [PMID 16429126]; TAF1 (IntAct/BioGRID) [PMID 7667272, 10751405, 10788514, 11805826, 12052880, 12138208 and 9 more]; TAF10 (IntAct/BioGRID) [PMID 10788514, 11533254, 12052880, 12138208, 12840001, 16429126 and 2 more]; TAF11 (IntAct/BioGRID) [PMID 10788514, 12052880, 12138208, 15060133, 16429126, 16554755 and 1 more]; TAF12 (IntAct/BioGRID) [PMID 7667272, 10788514, 11473260, 12052880, 12138208, 12237303 and 7 more]; TAF13 (IntAct/BioGRID) [PMID 10788514, 11805826, 12052880, 12138208, 15448131, 16429126 and 1 more]; TAF2 (IntAct/BioGRID) [PMID 7667272, 10788514, 12052880, 12138208, 12582245, 16429126 and 1 more]; TAF3 (IntAct/BioGRID) [PMID 10788514, 12052880, 12138208, 16429126, 16554755]; TAF5 (IntAct/BioGRID) [PMID 7667272, 10751405, 10788514, 12052880, 12138208, 12582245 and 7 more]; TAF6 (IntAct/BioGRID) [PMID 10788514, 11473260, 12052880, 12138208, 12582245, 12840001 and 3 more].
TAF4 interacts with TAF7 (IntAct/BioGRID) [PMID 10788514, 12052880, 12138208, 16429126, 16554755]; TAF8 (IntAct/BioGRID) [PMID 7667272, 10788514, 12052880, 12138208, 12582245, 16429126]; TAF9 (IntAct/BioGRID) [PMID 7667272, 10788514, 11473260, 12052880, 12138208, 12582245 and 4 more]; TRA1 (IntAct) [PMID 16429126]; YAP1 (IntAct) [PMID 16429126].
TAF4 is in a complex with TAF1 (IntAct) [PMID 12093743, 14681455]; TAF10 (IntAct) [PMID 12093743, 14681455]; TAF11 (IntAct) [PMID 12093743, 14681455]; TAF12 (IntAct) [PMID 12093743, 14681455]; TAF13 (IntAct) [PMID 12093743, 14681455]; TAF2 (IntAct) [PMID 12093743, 14681455]; TAF3 (IntAct) [PMID 12093743, 14681455]; TAF5 (IntAct) [PMID 12093743, 14681455]; TAF6 (IntAct) [PMID 12093743, 14681455]; TAF7 (IntAct) [PMID 12093743, 14681455]; TAF8 (IntAct) [PMID 12093743, 14681455]; TAF9 (IntAct) [PMID 12093743, 14681455].